myosin light chain kinase activity
Macaca mulatta, Gene Ontology annotations

Catalysis of the reaction: ATP + myosin-light-chain = ADP + myosin-light-chain phosphate.

Identifier: GO:0004687
Synonyms: myosin-light-chain kinase activity
Parent terms: is a protein serine/threonine kinase activity
Aspect: molecular function
Evidence codes: IBA biological aspect of ancestor; IEA electronic annotation

Genes annotated directly (3):
- MYLK (myosin light chain kinase): enables, IEA; IBA
- MYLK4 (myosin light chain kinase family member 4): enables, IBA
- MYLK2 (myosin light chain kinase 2): enables, IBA; IEA
